Organism: Homo sapiens
Source: miEAA, GO Annotations indirect mature

microRNAs (2):
hsa-miR-155-5p, hsa-miR-98-5p

microRNA set: delta4-3-oxosteroid 5beta-reductase activity (GO:0047787)
